# Urinary schistosomiasis

Organism: Homo sapiens
Source: Enrichr library Jensen DISEASES
Set type: genes associated with a disease
Resource: http://diseases.jensenlab.org/

Genes (9):
61E3, AKR7A2, ARAP2, C9J9V8, COLEC11, MT-TA, MT-TC, MT-TF, MT-TR
